beta-glucosidase activity
Xenopus tropicalis, Gene Ontology annotations

Catalysis of the hydrolysis of terminal, non-reducing beta-D-glucose residues with release of beta-D-glucose.

Identifier: GO:0008422
Synonyms: beta-D-glucosidase activity; beta-glucoside glucohydrolase activity
Parent terms: is a glucosidase activity
Aspect: molecular function
Evidence codes: IBA biological aspect of ancestor; IEA electronic annotation

Genes annotated directly (5):
- lctl (lactase like): enables, IEA
- lct (lactase-phlorizin hydrolase): enables, IBA
- gba3 (glucosidase, beta, acid 3 (gene/pseudogene)): enables, IEA
- gba2 (glucosidase, beta (bile acid) 2): enables, IEA; IBA
- lct.2 (lactase, gene 2): enables, IBA
